Organism: Mus musculus
Source: Mouse Genome Informatics, Mammalian Phenotype annotations of single-gene genotypes

Genes whose perturbation gives this phenotype (32):
- Aggf1 (angiogenic factor with G patch and FHA domains 1): Aggf1<Gt(PT036)Byg>/Aggf1<+> PMID:27522498; Aggf1<tm1Qkw>/Aggf1<+> PMID:27522498
- Anxa1 (annexin A1): Anxa1<tm1Rjf>/Anxa1<tm1Rjf> PMID:19805119
- Arhgef26 (Rho guanine nucleotide exchange factor 26): Arhgef26<tm1.1Kbur>/Arhgef26<tm1.1Kbur> PMID:23372835
- Arhgef4 (Rho guanine nucleotide exchange factor 4): Arhgef4<tm1Taki>/Arhgef4<tm1Taki> PMID:19897489
- Atp2a2 (ATPase, Ca++ transporting, cardiac muscle, slow twitch 2): Atp2a2<tm1.1Raco>/Atp2a2<+> PMID:24920669
- Atp2a3 (ATPase, Ca++ transporting, ubiquitous): Atp2a3<tm1Ges>/Atp2a3<tm1Ges> PMID:9374548
- Bmp4 (bone morphogenetic protein 4): Bmp4<tm2Blh>/Bmp4<+> PMID:16100039
- Cbs (cystathionine beta-synthase): Cbs<tm1Unc>/Cbs<+> PMID:10993757
- Cd151 (CD151 antigen): Cd151<tm1Mhe>/Cd151<tm1Mhe> PMID:17023588
- Cd44 (CD44 antigen): Cd44<tm1Mak>/Cd44<tm1Mak> PMID:16816384
- Clic4 (chloride intracellular channel 4): Clic4<tm1Jce>/Clic4<tm1Jce> PMID:19197003
- Ctss (cathepsin S): Ctss<tm1Hap>/Ctss<tm1Hap> PMID:12600886
- Cttn (cortactin): Cttn<tm1.2Dvst>/Cttn<tm1.2Dvst> PMID:21788407
- Entpd1 (ectonucleoside triphosphate diphosphohydrolase 1): Entpd1<tm1Rdr>/Entpd1<tm1Rdr> PMID:10470077
- Esm1 (endothelial cell-specific molecule 1): Esm1<tm1.1Rha>/Esm1<tm1.1Rha> PMID:25057127
- Esr1 (estrogen receptor 1 (alpha)): Esr1<tm1.1Ics>/Esr1<tm1.1Ics> PMID:24371309
- Hprt1 (hypoxanthine phosphoribosyltransferase 1): Hprt1<tm4(Tek-IGF1R)Geno>/Y PMID:22733797
- Ifngr1 (interferon gamma receptor 1): Ifngr1<tm1Agt>/Ifngr1<tm1Agt> PMID:10329607
- Lipg (lipase G, endothelial type): Lipg<tm1Tq>/Lipg<tm1Tq> PMID:15485805
- Mfsd2a (MFSD2 lysolipid transporter A, lysophospholipid): Mfsd2a<tm1Lex>/Mfsd2a<tm1Lex> PMID:24828040
- Ncf1 (neutrophil cytosolic factor 1): Ncf1<tm1Hbd>/Ncf1<tm1Hbd> PMID:15743827
- Ngf (nerve growth factor): Ngf<tm1.1Blhe>/Ngf<+> PMID:23091165
- Nos3 (nitric oxide synthase 3, endothelial cell): Nos3<tm1Plh>/Nos3<tm1Plh> PMID:18413498
- P2rx4 (purinergic receptor P2X, ligand-gated ion channel 4): P2rx4<tm1Ando>/P2rx4<tm1Ando> PMID:16327800
- Palmd (palmdelphin): Palmd<tm1.2Kili>/Palmd<tm1.2Kili> PMID:34636652
- Piezo1 (piezo-type mechanosensitive ion channel component 1): Piezo1<tm1a(KOMP)Wtsi>/Piezo1<tm1a(KOMP)Wtsi> PMID:25119035
- Ptafr (platelet-activating factor receptor): Ptafr<tm1Eit>/Ptafr<tm1Eit> PMID:16299272
- Rock1 (Rho-associated coiled-coil containing protein kinase 1): Rock1<tm1Liao>/Rock1<+> PMID:18414683
- Sdc2 (syndecan 2): Sdc2<tm1d(KOMP)Wtsi>/Sdc2<tm1d(KOMP)Wtsi> PMID:30952866
- Slc4a7 (solute carrier family 4, sodium bicarbonate cotransporter, member 7): Slc4a7<Gt(40G1)Cmhd>/Slc4a7<Gt(40G1)Cmhd> PMID:21947296
- Sox18 (SRY (sex determining region Y)-box 18): Sox18<Ra-Op>/Sox18<Ra-Op> PMID:19429912
- Trpv4 (transient receptor potential cation channel, subfamily V, member 4): Trpv4<tm1Rck>/Trpv4<tm1Rck> PMID:17786199

Further genes annotated to more specific terms (14):
Adamts7, Adipoq, Ecscr, Efemp2, Erg, Git1, H2ax, Id1, Lif, Mirc55, Nostrin, Nrarp, Rac2, S1pr1

Phenotype: abnormal vascular endothelial cell physiology
anomaly in the function of the cells that line the vasculature
Identifier: MP:0004003
Parent terms: is a abnormal blood vessel physiology
Child terms with annotated genes: abnormal vascular endothelial cell proliferation (13); abnormal vascular endothelial cell adhesion (1); abnormal vascular endothelial cell apoptosis (5)
